Organism: Homo sapiens
Source: DisGeNET, all sources
Class: Individual Behavior

Score 0.3 or more (1):
- VAMP2 (vesicle associated membrane protein 2)

Score 0.1 to 0.3 (134):
- RERE (arginine-glutamic acid dipeptide repeats)
- ATRX (ATRX chromatin remodeler)
- CHD1 (chromodomain helicase DNA binding protein 1)
- CHD3 (chromodomain helicase DNA binding protein 3)
- CREBBP (CREB binding lysine acetyltransferase)
- CTBP1 (C-terminal binding protein 1)
- EP300 (EP300 lysine acetyltransferase)
- EXT2 (exostosin glycosyltransferase 2)
- FOXG1 (forkhead box G1)
- FLII (FLII actin remodeling protein)
- GABRD (gamma-aminobutyric acid type A receptor subunit delta)
- GRN (granulin precursor)
- GRIK2 (glutamate ionotropic receptor kainate type subunit 2)
- HNMT (histamine N-methyltransferase)
- NDST1 (N-deacetylase and N-sulfotransferase 1)
- LETM1 (leucine zipper and EF-hand containing transmembrane protein 1)
- MAPT (microtubule associated protein tau)
- MECP2 (methyl-CpG binding protein 2)
- MEF2C (myocyte enhancer factor 2C)
- MGAT2 (alpha-1,6-mannosyl-glycoprotein 2-beta-N-acetylglucosaminyltransferase)
- KMT2A (lysine methyltransferase 2A)
- NDP (norrin cystine knot growth factor NDP)
- NTRK2 (neurotrophic receptor tyrosine kinase 2)
- OCRL (OCRL inositol polyphosphate-5-phosphatase)
- PIGC (phosphatidylinositol glycan anchor biosynthesis class C)
- PRODH (proline dehydrogenase 1)
- PSEN1 (presenilin 1)
- RAC1 (Rac family small GTPase 1)
- CLIP1 (CAP-Gly domain containing linker protein 1)
- SARS1 (seryl-tRNA synthetase 1)
- SCN8A (sodium voltage-gated channel alpha subunit 8)
- ST3GAL3 (ST3 beta-galactoside alpha-2,3-sialyltransferase 3)
- SKI (SKI proto-oncogene)
- SLC6A8 (solute carrier family 6 member 8)
- SNRPN (small nuclear ribonucleoprotein polypeptide N)
- SOX5 (SRY-box transcription factor 5)
- CDKL5 (cyclin dependent kinase like 5)
- SYT1 (synaptotagmin 1)
- TBX1 (T-box transcription factor 1)
- TBCD (tubulin folding cofactor D)
- TKT (transketolase)
- TRIO (trio Rho guanine nucleotide exchange factor)
- VCP (valosin containing protein)
- EZR (ezrin)
- WHCR (Wolf-Hirschhorn syndrome)
- NSD2 (nuclear receptor binding SET domain protein 2)
- TUSC3 (tumor suppressor candidate 3)
- SMC1A (structural maintenance of chromosomes 1A)
- NAA10 (N-alpha-acetyltransferase 10, NatA catalytic subunit)
- PRSS12 (serine protease 12)
- KCNAB2 (potassium voltage-gated channel subfamily A regulatory beta subunit 2)
- CRADD (CARD and death domain containing adaptor protein)
- ST3GAL5 (ST3 beta-galactoside alpha-2,3-sialyltransferase 5)
- SQSTM1 (sequestosome 1)
- KYNU (kynureninase)
- AP4M1 (adaptor related protein complex 4 subunit mu 1)
- RAB11B (RAB11B, member RAS oncogene family)
- AIMP1 (aminoacyl tRNA synthetase complex interacting multifunctional protein 1)
- NRXN1 (neurexin 1)
- MED23 (mediator complex subunit 23)
- TECR (trans-2,3-enoyl-CoA reductase)
- HDAC4 (histone deacetylase 4)
- CERT1 (ceramide transporter 1)
- WARS2 (tryptophanyl tRNA synthetase 2, mitochondrial)
- TUBB3 (tubulin beta 3 class III)
- SLC9A6 (solute carrier family 9 member A6)
- DEAF1 (DEAF1 transcription factor)
- NPC2 (NPC intracellular cholesterol transporter 2)
- TBR1 (T-box brain transcription factor 1)
- AP4B1 (adaptor related protein complex 4 subunit beta 1)
- RAI1 (retinoic acid induced 1)
- KDM5B (lysine demethylase 5B)
- CPLX1 (complexin 1)
- KPTN (kaptin, actin binding protein)
- AP4S1 (adaptor related protein complex 4 subunit sigma 1)
- MAN1B1 (mannosidase alpha class 1B member 1)
- TNIK (TRAF2 and NCK interacting kinase)
- IQSEC2 (IQ motif and Sec7 domain ArfGEF 2)
- POGZ (pogo transposable element derived with ZNF domain)
- WASHC4 (WASH complex subunit 4)
- ADNP (activity dependent neuroprotector homeobox)
- AP4E1 (adaptor related protein complex 4 subunit epsilon 1)
- TARDBP (TAR DNA binding protein)
- FRRS1L (ferric chelate reductase 1 like)
- RTTN (rotatin)
- CHMP2B (charged multivesicular body protein 2B)
- CNTNAP2 (contactin associated protein 2)
- FOXP1 (forkhead box P1)
- DCPS (decapping enzyme, scavenger)
- SLC45A1 (solute carrier family 45 member 1)
- CRBN (cereblon)
- RSRC1 (arginine and serine rich coiled-coil 1)
- FGFRL1 (fibroblast growth factor receptor like 1)
- TREM2 (triggering receptor expressed on myeloid cells 2)
- NLGN3 (neuroligin 3)
- TMEM106B (transmembrane protein 106B)
- CC2D1A (coiled-coil and C2 domain containing 1A)
- NSUN2 (NOP2/Sun RNA methyltransferase 2)
- LINS1 (lines homolog 1)
- ELP2 (elongator acetyltransferase complex subunit 2)
- TBC1D23 (TBC1 domain family member 23)
- MBD5 (methyl-CpG binding domain protein 5)
- FMN2 (formin 2)
- FERRY3 (FERRY endosomal RAB5 effector complex subunit 3)
- THOC2 (THO complex subunit 2)
- NLGN4X (neuroligin 4 X-linked)
- BCORL1 (BCL6 corepressor like 1)
- PRDM16 (PR/SET domain 16)
- MBOAT7 (membrane bound acylglycerophosphatidylinositol O-acyltransferase MBOAT7)
- FBXO31 (F-box protein 31)
- EHMT1 (euchromatic histone lysine methyltransferase 1)
- ZC3H14 (zinc finger CCCH-type containing 14)
- PGAP1 (post-GPI attachment to proteins inositol deacylase 1)
- EDC3 (enhancer of mRNA decapping 3)
- TTI2 (TELO2 interacting protein 2)
- LMAN2L (lectin, mannose binding 2 like)
- MED25 (mediator complex subunit 25)
- TRAPPC9 (trafficking protein particle complex subunit 9)
- ALKBH8 (alkB homolog 8, tRNA methyltransferase)
- PRRT2 (proline rich transmembrane protein 2)
- NACC1 (nucleus accumbens associated 1)
- RAB39B (RAB39B, member RAS oncogene family)
- TRAPPC6B (trafficking protein particle complex subunit 6B)
- METTL23 (methyltransferase 23, arginine)
- B3GALNT2 (beta-1,3-N-acetylgalactosaminyltransferase 2)
- SIK1 (salt inducible kinase 1)
- NAGS (N-acetylglutamate synthase)
- ARID2 (AT-rich interaction domain 2)
- FLCN (folliculin)
- C9orf72 (C9orf72-SMCR8 complex subunit)
- EBF3 (EBF transcription factor 3)
- CHAMP1 (chromosome alignment maintaining phosphoprotein 1)
- ASPNAT (aspartate N-acetyltransferase)
- NEXMIF (neurite extension and migration factor)

Disease: Stereotyped Behavior
UMLS: C0038271
